FEZF1 (FEZ family zinc finger 1)
Homo sapiens, ChEA3 tissue library, pancreas

Content: genes co-expressed with the factor in samples of this tissue

Co-expressed genes (300):
EPN3, PKP3, ANXA10, SDR16C5, ABHD17C, S100P, PPP1R1B, JUP, GIPC1, RARG, MMEL1, SACK1H, TRAF4, CLIC3, NUP62, GALNT5, CAPN1, VILL, SPDEF, TBC1D2, GALNT6, ITGA3, ALDH3B1, CLCN1, KRT19,
B3GNT3, MUC1, TRIM7, SCAF1, GALE, CAPN5, CORO2A, DHRS3, LY6E, SAMD10, DYNC2I2, RNF39, PRXL2B, PAX9, TMPRSS4, DTX2, MED25, SLC2A4RG, FOXQ1, SLC44A2, NELFB, ACSF2, TST, SHKBP1, PTK6,
LPCAT4, PML, TJP3, KLF5, SCRIB, LRFN4, PLPP2, SFN, SLC29A2, UNC93B1, SSH3, ACTL10, EFHD2, ZNF574, DHX58, BTBD2, GNA15, RARA, MELTF, POLD1, LGALS9, CRYBG2, TKFC, ALDH16A1, AP2A1,
RPS6KA4, ARHGDIA, DNM2, EPN1, ITPK1, ANKRD22, HNRNPA1P33, GRHL2, RCCD1, TRIOBP, LRRC8A, PYCR3, STYK1, AGRN, CTSD, LGALS3BP, PPP5C, ARHGAP27, PLEKHA7, MAP3K11, ALG1L1P, ST6GALNAC1, SLC25A10, NIBAN2, ACTMAP,
ADAM8, ADGRE5, STAP2, EPS8L2, FPGS, HPGD, LENG9, FKBP8, RRAS, BAIAP2, EVPL, GJB3, TMCO4, MISP, NAPRT, MED16, ZBTB7A, PRR12, SF3A2, SIM2, TEDC1, CNKSR1, MARK2, ZNF341, SCAMP4,
TRMT61A, TBL3, TSPO, APOBEC1, RAVER1, PRKCD, GPR39, FBP1, IQANK1, PLEC, TMUB2, LINC03040, MPZL2, EHD2, METRNL, TMEM129, C6orf132, IVD, EPHA2, TONSL, HDAC11, SHARPIN, TRIM54, LRRC45, HSF1,
SERINC2, LAD1, INF2, TUT1, TRIM16, TRIM47, XYLT2, GRK2, CLN6, OSBPL3, LMO4, CHERP, MED24, CHMP1A, LIG1, NELFA, LIME1, SMG9, FER1L4, IL15RA, MST1R, ABHD14B, GTPBP3, SH3BP1, TNK2,
STRN4, CARD10, ZNF444, FLII, DUS1L, TTLL12, SEPTIN9, HACL2, WIPF2, BBC3, CBX4, SAPCD2, LIPE, PLK3, PEX10, ST14, AXL, ZNF282, DDX11, EYA2, PCYT2, KRT7, PFKL, ELF3, MYO19,
NAA80, ARHGEF16, TINAGL1, RAB25, MT-CO1, ANAPC2, CPTP, LMTK3, MBOAT7, FCHO1, FZR1, RP11-295K3.1, ZNF865, ADAM15, PRPF6, CTDSP1, ACY3, MIER2, TRIP6, CMTM7, SPATA20, BLCAP, INAVA, ZBTB7C, TMEM92,
PLCB3, FLOT2, TMEM139, SLC45A3, NR1H2, CTSH, MVD, GHDC, DHX34, TRIM11, WNT7B, KMT5C, ACY1, MGLL, BOK, RAB43, GSDMD, LRRC56, MYEOV, SH3RF2, GRWD1, CTBP1, CDC37, PLEK2, BIK,
PLCD3, AKT1, PRR15, TBX6, CCHCR1, SLC67A1, CELSR1, NKIRAS2, SLC75A1, TBC1D10B, HLA-H, KLHL26, CCNO, PTPN23, SLC1A5, BCL2L14, IQGAP3, MAP1S, MOV10, LIMK1, HGS, PRKCSH, FAM111A, PLEKHH3, SOX13,
CAPG, KCNN4, OGFR, ATG2A, NMU, NR2F2, RFX1, RNPEPL1, GFUS, LIPM, GRIN2D, TRABD, WIZ, C19orf47, DOK7, TEAD3, TMEM250, RNF31, TPRN, C19orf33, PROSER3, LMF2, PDK2, OR10A3, FAM111B
